Organism: Homo sapiens
Source: Harmonizome dataset TISSUES Text-mining Tissue Protein Expression Evidence Scores
Set type: tissue
Association: protein-tissue associations from automated text-mining of biomedical literature
Measurement: association by text-mining

Genes (832):
TP53, EGFR, PTEN, AKT1, CASP3, BAX, MMP2, CDKN1A, TNFSF10, MET, PRKDC, MGMT, PROM1, TACR1, CASP9, MTOR, ANXA5, DNMT3B, BCL2L1, IL1B, CCND1, BIRC5, TOP1, MMP9, STAT3,
JUN, CASP8, TP53TG5, VEGFA, PLAU, HIF1A, CDK4, CDKN2A, H2AX, CDK2, TAC1, CRYAB, RASL10A, HGF, FN1, NES, FASLG, MIR21, TNF, COX8A, TNS1, DIABLO, TGFB1, ATM, FGF2,
IL6, TGFB2, PARP1, PTN, EGR1, ZNF320, SARS1, FBXO17, E2F4, GFAP, SEMA6B, MDM2, LGI1, HSP90AA1, TMEM14A, XIAP, CDKN1B, ATP10B, ABCG2, PDGFB, ATG5, SLC6A1, HDAC9, MIR184, ADGRB1,
BECN1, TERT, MCRIP2, GTF3C5, SPANXD, RSL1D1, TIMP2, PFDN1, NFKBIA, YEATS4, CDC25C, CHEK1, TNC, IL13, PTPN11, CTSB, CD44, CEP350, WNT2, PRKD2, IFNA1, IDH1, PTPRZ1, CASP7, DNTT,
HPD, ZSWIM5, PCDH18, ADAM17, CHI3L2, ST8SIA3, MUC5B, BCL2, TIMP1, CXCL8, ABCB1, CUL9, MIR221, PDCD4, ROS1, PI15, CDK6, SRSF1, AGBL2, LRRFIP1, ING4, ITGAV, FLT1, SRC, MIR145,
RBL2, RFX1, RAC1, TUBG2, SMUG1, ABCC1, RSU1, SPARC, LRRC4, FPR1, SYF2, FOCAD, ABCC3, PEA15, RPS6KB1, RAC3, TFPI2, PLXNA1, CCN3, SEMA3B, AIFM1, LAMA4, MMP1, NRP1, APAF1,
CA9, GPR132, THBS1, PRKCH, SEBOX, CTSL, MARK4, CEP162, SEC23IP, BMI1, ERBB2, XRCC2, FOSB, PTPRD, PTPN12, MAP4, MIR222, TXLNA, PSMD1, NGF, ULK1, GALC, NDRG1, MDK, ARF4,
JAK2, TSPO, IFNB1, PPARA, STAT1, LGALS1, IL1A, CCNB1, MGAT3, CDK1, EEF2K, PTGS2, BIRC3, CCNK, MAP1LC3B, BAD, SQSTM1, TNFRSF10C, HSPA4, BCL2L11, PDE4C, ST6GAL1, RB1, PHF3, TAT,
SFN, GLB1, BIRC2, LDLR, BCL2L12, XRCC6, MCL1, CTSS, MAP2, RAD51, ULK3, ST6GAL2, RHBDD1, TACR3, CSTB, MBTPS1, ERN1, MAPK3, IDO1, EIF2AK3, ANKHD1, FOS, TYRO3, CRK, PBXIP1,
ATG7, NDUFA13, CCR5, CARD6, IGF1, LIN54, IL13RA2, ILK, IFIT1, PLEKHA1, STAG2, GRP, PIK3CA, COQ8A, CHI3L1, ADGRB3, SOX2, KIF5B, MAPK8, CDKN2B, MAGED4B, MAGED4, PDGFRB, ICAM1, GDF15,
AEBP1, MT2A, HRH1, PLG, TFRC, NMB, PCBP2, ANGPT2, CCN1, CSF2, SLC2A1, MMP24, CD4, PDGFA, TK1, TGIF2LX, NTN4, SP1, FHL3, PSMG1, WEE1, BLZF1, NTN3, SPAG1, CXADR,
SKP2, HRAS, ADAM10, LGI2, BFAR, ADAM23, CAT, DDX5, DUSP11, EAPP, MMP3, COL16A1, PLK1, ZHX2, PML, RECK, PLK2, SEMA3G, SFRP4, BCAR1, MAPT, MAPK9, XRCC5, IGFBP7, ADGRB2,
GSK3B, CDK7, DNASE1L3, MT1E, ALK, MIR137, IFIT2, IGHV3-30, SSBP3, SEPTIN7, TNFRSF10B, FGFR1, H3-7, PPARG, MX2, HGFAC, BNIP3L, H3-3B, H3-3A, SERPINE2, TCFL5, LRIG3, CD109, FAP, KIF23,
GADD45A, HMCN1, ATAD3A, MMP7, AKT3, STIP1, RRM1, GJA1, AURKB, DUSP5, DEDD, PSMB4, PRNP, SCN3B, SPOCK3, CASP6, NOTCH1, SMC4, MMP28, IGF2, NSMAF, HOXD10, LGI4, FURIN, GNA12,
RAP2B, RAB1B, ESRRG, MYC, DAP3, CAV1, MRPS7, SAR1A, COX6A1, PARP2, NOTCH2NLA, GHRH, NUCLEOLIN, ARF3, PSEN1, SIRPA, SYNJ2, NOTCH2, ADM, CARD17P, SAMD9, RET, PHLPP1, SPHK1, ITGA11,
CD177, GSTA4, S1PR2, PSMA5, CARD10, SC5D, EFL1, STARD6, LGALS8, NAV3, SLC26A11, BACE1, FEN1, ADAM28, SOD2, FNTA, DOHH, GUCY1A1, MIR10B, ATF1, FOSL1, SIM2, RPS6, FNDC3B, OSM,
PCNA, SOX14, VCAN, ANXA2, ARHGAP21, PTPRB, PDE4DIP, AKT2, LGI3, NF2, GRB2, MRPL12, PRPS1L1, GFPT2, GPR162, GSTA3, HIC1, PTBP1, LIG4, ETS1, GSTA2, F3, NDUFV2, SCGB1D1, MCRS1,
GSTA1, IGFBP3, OLIG2, CDC42, RPL10, MMP21, CDH2, CSPG4, PDE4A, CAST, SEPHS1, CEMIP, CNR1, TET3, CORO1C, EMC10, GUCY1B1, EIF4EBP1, UBE4A, CCL2, MKNK2, CCND3, CHST1, CCR3, SPINT1,
FGF9, MIR17, SEMA3A, COL18A1, GNAS, PDGFRA, GAPDH, SMPD2, CH25H, TMSB10, CCL13, HLA-G, DYNC1LI1, PITX1, IGFBP5, API5, CD74, ERO1A, CYP4F22, GRPR, PKD1, C1S, ERAP2, PLEKHF1, HELZ,
ATF3, METTL13, RAP1B, SLC44A1, PKD1P6, BUB1, PMEPA1, AGRP, PRMT1, USH2A, ARPP19, AXL, GPR183, FSCN2, MAGEC1, EIF2S1, SEMA3D, DECR1, HBA1, TNFRSF10A, CDH1, CBX7, MIR130B, NKD2, RECQL,
GPR15, DKK1, RAD50, ADGRE2, ITGB5, NUMA1, NT5E, COL14A1, MBD1, ING1, HOXC11, ALOX5, AZU1, NT5C2, SPAST, EPHA5, SAA4, MGAT5, NOB1, UNC5A, UPP1, CPT1C, RNF2, HOXC6, IFNA2,
ZEB1, SLC29A2, ALOX12, ADORA3, TIGAR, ST8SIA1, F11R, EFNA1, LIN7A, CD3D, L1CAM, IL1RN, ARHGDIA, SEMA3E, SLC29A1, CDK20, HMGCS1, SLC44A2, CALU, C5AR1, PHYH, DCK, CASP2, GPR39, DDB2,
ADK, KIF11, ICAM2, USP18, CUL5, RPL19, MMP19, FUS, SETDB1, ATF4, MMP20, CDKN2D, HSF2, PNP, EEF2, DGKZ, DHCR7, CBL, XBP1, CAPN2, BAK1, TUB, NPC2, PCNT, SMAD3,
ADAM19, NGB, NPC1L1, CTSA, F10, HCN2, PARP3, ZFX, HSPA14, AIRE, PRKN, MMP25, SMAD2, HEPACAM, FDPS, NACA3P, ENC1, FANCC, LTA, VCL, TNIP1, BDKRB1, NPC1, TXNL1, MYBL2,
TACR2, TPGS2, MPG, XPC, EP400, CADM3, CDK2AP1, CXCL3, BDKRB2, RAPGEF3, LAP3, TYR, ADAM9, NACA, PRDX3, SEPTIN3, TEN1, ASH2L, FANCA, HAAO, C3AR1, PDCL2, P2RY14, LIN9, GCSH,
TRRAP, CDK9, TCF12, MMP11, ZFY, IFT122, CD79A, TP53INP1, SLC38A5, ARF5, BUB1B, SLC7A4, PDE4B, MIRLET7D, DCTN2, RUVBL2, RGS3, CNTF, MGAM, KLK15, F5, FANCD2, HEXIM1, FOXO1, PTGDS,
PTPRG, MTR, MORF4, ANKRD2, SPARCL1, ST3GAL3, STC2, ICA1, GSR, GUSB, SMC1A, FEZ1, ADAM12, DAGLA, C1R, CYP2C8, HDAC4, MIR25, CCRL2, ENPEP, MMP12, FGFR4, MIER1, RHAG, TFAP2B,
S1PR1, BMF, C1QB, CCNDBP1, SERPINA3, CYP4A11, ABCC4, SLC7A5, PDZD4, TPMT, PLA2G6, SEMA3F, PA2G4, MARK3, CIITA, TNFSF8, NRXN3, DAO, CD58, MCM3, CXCL10, SAA2, LAMC1, JAK1, PPT1,
LRP1B, KLF8, PFKFB2, MT1F, AURKC, ADORA2B, HBA2, SCD, HMMR, HPGD, MCM8, HSF1, LINS1, NKD1, LSP1, CCNH, CEBPB, GRIN3B, DDX21, RAN, NTN1, KYNU, SPATA21, MPIG6B, LRPAP1,
CUL4A, MIR214, DEK, PDCD5, ADAM22, NMBR, FZD9, HNRNPC, MIR19A, DLAT, MTA2, PIKFYVE, IL1RAP, NEDD9, KMO, CBR3, KHSRP, AASDHPPT, ELN, KAT5, PTBP2, INSM1, IGFBP4, SERPIND1, ENDOG,
RIGI, CIDEB, PRMT2, FOXQ1, PLAUR, CREB1, KLHL2, ADCY2, CCR8, MST1R, HEATR6, DAAM1, ASIC1, MIR185, TYK2, FABP4, HBP1, NCSTN, IL33R, FERMT2, CXCR4, PTPRJ, EFNB3, TGS1, CBS,
GLS2, FCN3, BRDT, BUB3, DNMT3L, TUBA1A, SRSF5, AMOT, PLXNA4, HTR1B, ERCC1, CKB, MELK, CYTH1, DCN, GTF2I, SPP1, HDAC8, IRF9, SLC16A8, SUV39H1, GLUD1, DNMT3A, ABCC2, PLA2G4A,
SLC1A3, LOXL2, AHNAK, UTS2, ROCK1P1, PLD2, STYK1, FCN2, MAPK14, MT1X, SLC46A1, EDN3, CIP2A, ADGRG1, VEGFB, MASP1, MLC1, HSPA8, USP2, FGD1, ESM1, OXA1L, MXI1, GML, NHS,
FERMT1, SP100, BBS1, LGALS7, HMGB1, SPTLC2, P2RX7

Gene list: glioblastoma cell line
